# Exc L5 THEMIS SLC22A18 - Brain

Organism: Homo sapiens
Source: Enrichr library HuBMAP ASCTplusB augmented 2022
Set type: marker genes of a cell type
Resource: https://hubmapconsortium.github.io/ccf-asct-reporter/

Genes (104):
ACOX1, ACSBG1, ADD3, ANKIB1, ANKRD28, ANKRD40, APBB2, ARHGAP5, ARHGEF12, ASPA, ASPH, ATE1, BBX, BTNL9, CACUL1, CCBE1, CLOCK, CRIM1, CYP46A1, DBT, DIPK2B, DLG1, DNAJB4, DOCK1, DPP8,
EEA1, EMC2, ERBIN, FERMT2, FGF2, GLB1L3, GOLIM4, GPAM, GPD2, GSTO2, HECTD1, HSDL2, IL6ST, IPO8, ITGAV, KANK1, KATNAL1, KBTBD12, KIAA1671, KIF13A, LNPEP, LOC401134, LONP2, MCF2L2, MCFD2,
MKLN1, MYH7B, MYLK, MYO9A, NADK2, NCKAP1, NDUFS1, NOS1, OTUD7B, PALS1, PALS2, PCGF5, PDLIM5, PHKA1, PHLPP2, PIK3C2A, PRKCA, PTAR1, PTK2, PTPN11, RAB22A, RASSF8, RHOBTB3, RLIM, ROCK2,
RP11-586D19.1, SAMD4A, SAMD8, SASH1, SETD7, SIDT1, SLC12A2, SLC24A4, SLC26A8, SLC41A2, SLC7A11, SLK, SLMAP, SNTB2, SRARP, STRN, SUGT1, TAOK1, TBCEL, TBL1XR1, TJP1, TRIP12, UBR1, UHMK1, USP34,
VPS13A, WFDC1, ZNF106, ZNRF3
